Liberfarb Syndrome
Homo sapiens, Rat Genome Database disease ontology annotations

A progressive disorder involving connective tissue, bone, retina, ear, and brain. Caused by homozygous mutation in the PISD gene on chromosome 22q12. (OMIM)

Identifier: DOID:9000377
Synonyms: LIBF; SEMDLIBF; spondyloepimetaphyseal dysplasia, Liberfarb type
Parent terms: is a spondyloepimetaphyseal dysplasia; is a syndrome
Evidence codes: IAGP association of genotype and phenotype

Genes annotated directly (1):
- PISD (phosphatidylserine decarboxylase): IAGP from ClinVar; IAGP from OMIM; IAGP from ClinVar PMID:25741868; 1 more
